Gene list: OVARY CANCER CELL
Species: Homo sapiens
Database: Enrichr library TISSUES Curated 2025
Set type: genes or proteins expressed in a tissue or cell type
Resource: https://tissues.jensenlab.org/Search

Genes (185):
ABCC5, ABHD12, ABHD14B, ACOT1, ACTG1, ACTL6A, ADI1, ALDH1A3, ALYREF, ANKH, API5, ARFGEF1, ARMC8, ATG4B, BAX, BCAR1, BCAS2, BCL2L11, CALCR, CDC73, CDKN2AIP, CHMP4B, CNOT9, CWC15, CXXC5,
DAZAP1, DBN1, DCAF4, DCPS, DDX47, DEK, DFFA, DHX38, DIAPH1, DIDO1, DNAI7, DSN1, DYNLRB2, EEF1A1, EEF1E1, EIF2A, EIF2S3, EIF3J, EIF5A2, EML4, ENOX2, EPB41L2, ERH, ETF1, EWSR1,
EXOSC7, FAABTP, FAH, FKBP4, FOLR2, FSCN1, FUBP3, G3BP1, G3BP2, GNB1, GPR68, GTF2E1, H1-2, H1-5, H2AJ, HMOX2, HNRNPA0, HNRNPA1, HNRNPA2B1, HNRNPA3, HNRNPAB, HNRNPD, HNRNPDL, HNRNPH2, HNRNPH3,
HNRNPR, HNRNPU, HNRNPUL2, HSPA8, KCNK15, KHDRBS1, KIF24, KLHDC2, KLK6, KREMEN2, KRT1, KRT13, KRT7, LMNA, LMNB1, LPAR2, LRRFIP1, LUZP1, LYPD1, MAGOHB, MDM2, METAP1, MSX2, MTERF3, MTMR11,
MTREX, MYO1D, NANS, NELFCD, NIF3L1, NUDT21, NUP153, NUP210, NUP43, NXT2, OCIAD1, PA2G4, PABPC1, PARD3, PARP1, PARP14, PCID2, PEX14, PHGDH, PLCB4, PLEC, POLD4, POLDIP3, POLR1D, PPCS,
PQBP1, PRPF19, PRPF8, PSMB3, RAET1E, RALY, RBM25, RBM3, RNF19A, RPL28, RTN4, SBDS, SCCPDH, SF3A2, SF3B4, SFPQ, SLC34A2, SLCO4A1, SLTM, SMAD1, SMAD5, SMCHD1, SNAP23, SNRPB, SNRPF,
SNW1, SNX5, SPNS1, SRP9, SRRM1, SSH3, STIM2, TAF15, TAF4B, TGIF2, TGM2, THAP4, THNSL2, THRAP3, TMEM143, TMEM259, TMPRSS3, TNRC6A, TNS1, TOP1, TOP2A, TOR1AIP1, TPM4, TRA2B, TRAPPC14,
TRIM28, TSHZ2, VAT1, WDR4, WDR41, WTAP, YBX1, YTHDF2, ZC3HAV1, ZC3HAV1L
